Transcription factor: Hdac4 (histone deacetylase 4)
Species: Mus musculus
Database: TransmiR v3, ChIP-seq

Level 1: binding at a predicted promoter (2):
- mmu-mir-101c
- mmu-mir-6927

Level 2: binding at a promoter supported by high-throughput data (7):
- mmu-mir-3076
- mmu-mir-7024
- mmu-mir-1960
- mmu-mir-7658
- mmu-mir-3971
- mmu-mir-6900
- mmu-mir-345
